GO term: structural constituent of synapse-associated extracellular matrix
Species: Mus musculus
Database: Gene Ontology annotations
Description: The action of a molecule that contributes to the structural integrity of the extracellular matrix of the perisynaptic space (the extracellular space adjacent to the synapse) and the synaptic cleft.
Identifier: GO:0150043
Synonyms: extra-synaptic extracellular matrix structural constituent; structural constituent of extra-synaptic extracellular matrix; synapse-associated extracellular matrix structural constituent
Parent terms: is a extracellular matrix structural constituent
Aspect: molecular function
Evidence codes: IBA biological aspect of ancestor; IDA direct assay; IEP expression pattern; IMP mutant phenotype

Genes annotated directly (2):
- Hapln4 (hyaluronan and proteoglycan link protein 4): enables, IMP PMID:22121037
- Lamb2 (laminin, beta 2): enables, IDA PMID:17189701; IEP PMID:17189701; IMP PMID:17189701; IBA
